Organism: Macaca mulatta
Source: Gene Ontology annotations
Aspect: biological process
Evidence codes: IBA biological aspect of ancestor; IEA electronic annotation

Genes annotated directly (4):
- PLEC (plectin): involved in, IBA; IEA
- ITGB4 (integrin subunit beta 4): involved in, IEA
- F6PXT8: involved in, IEA
- LAMC1 (laminin subunit gamma 1): involved in, IEA

GO term: hemidesmosome assembly
Assembly of hemidesmosomes, integrin-containing protein complexes that bind to laminin in the basal lamina. Hemidesmosomes form the contact between the basal surface of epithelial cells and the underlying basal lamina.
Identifier: GO:0031581
Parent terms: is a cell-substrate junction assembly
